Relations of Homo sapiens ARID4B in curated interaction databases, through Pathway Commons

ARID4B interacts with AARSD1 (IntAct/BioGRID) [PMID 32296183]; ACTL6A (BioGRID) [PMID 35831314]; APEX1 (BioGRID) [PMID 34079125]; ARID1A (BioGRID) [PMID 35831314]; ARID4A (BioGRID) [PMID 17043311]; AURKAIP1 (IntAct/BioGRID) [PMID 29568061]; BCL11A (BioGRID) [PMID 24981860]; BCL11B (BioGRID) [PMID 24981860]; BPTF (BioGRID) [PMID 24981860]; BRMS1L (BioGRID) [PMID 24981860]; BRPF3 (BioGRID) [PMID 31753913]; C17orf49 (BioGRID) [PMID 24981860]; CASP1 (IntAct/BioGRID) [PMID 26186194, 28514442, 33961781]; CDK2AP1 (BioGRID) [PMID 24981860]; CDK8 (IntAct/BioGRID) [PMID 29568061]; CHAF1A (BioGRID) [PMID 24981860]; CHD3 (BioGRID) [PMID 24981860]; CHD5 (BioGRID) [PMID 24981860]; CIC (BioGRID) [PMID 29844126]; COPS3 (BioGRID) [PMID 35831314]; COX4I1 (IntAct/BioGRID) [PMID 29568061]; CSNK2A1 (BioGRID) [PMID 35271311]; CSNK2A2 (BioGRID) [PMID 35271311]; CTNNB1 (IntAct) [PMID 20195357]; CTSK (IntAct/BioGRID) [PMID 26186194, 28514442, 33961781].
ARID4B interacts with CUL4B (BioGRID) [PMID 25189618, 34026424]; DDB1 (BioGRID) [PMID 25189618]; DDX41 (BioGRID) [PMID 33961781]; DKK2 (BioGRID) [PMID 33961781]; DNAAF6 (IntAct/BioGRID) [PMID 32296183]; DYNLT1 (IntAct/BioGRID) [PMID 32296183]; E2F1 (IntAct) [PMID 20195357]; EAF1 (IntAct/BioGRID) [PMID 32296183]; EED (BioGRID) [PMID 24981860]; ELF1 (IntAct/BioGRID) [PMID 35140242]; ELF2 (IntAct/BioGRID) [PMID 35140242]; ELF4 (IntAct/BioGRID) [PMID 35140242]; ELK3 (IntAct/BioGRID) [PMID 35140242]; EN1 (IntAct/BioGRID) [PMID 35140242]; ERG (IntAct/BioGRID) [PMID 35140242]; ETS1 (IntAct/BioGRID) [PMID 20195357]; EZH2 (BioGRID) [PMID 24981860]; FBXW7 (BioGRID) [PMID 25720964]; FEV (IntAct/BioGRID) [PMID 35140242]; FHL2 (BioGRID) [PMID 33961781]; FOXI1 (IntAct/BioGRID) [PMID 35140242]; FOXK1 (IntAct/BioGRID) [PMID 25609649]; FOXK2 (IntAct/BioGRID) [PMID 25609649]; FOXL1 (IntAct/BioGRID) [PMID 35140242]; FZR1 (BioGRID) [PMID 33306668].
ARID4B interacts with GATA2 (IntAct/BioGRID) [PMID 35140242]; GATAD1 (BioGRID) [PMID 24981860, 26841866]; GATAD2A (BioGRID) [PMID 24981860]; GATAD2B (BioGRID) [PMID 24981860]; GCM1 (IntAct/BioGRID) [PMID 35140242]; GGH (IntAct/BioGRID) [PMID 30021884]; GOLGA2 (IntAct/BioGRID) [PMID 29568061]; H2AX (BioGRID) [PMID 28242625]; H2AZ1 (BioGRID) [PMID 35271311]; H2BC10 (IntAct/BioGRID) [PMID 25281560, 34079125]; H2BC21 (BioGRID) [PMID 35271311]; H2BC4 (IntAct/BioGRID) [PMID 25281560, 34079125]; H2BC6 (IntAct/BioGRID) [PMID 25281560, 34079125]; H2BC7 (IntAct/BioGRID) [PMID 25281560, 34079125]; H2BC8 (IntAct/BioGRID) [PMID 25281560, 34079125]; H3-3A (BioGRID) [PMID 36089195]; H3-3B (BioGRID) [PMID 36089195]; H3C1 (IntAct/BioGRID) [PMID 29568061]; H3C10 (IntAct/BioGRID) [PMID 29568061]; H3C11 (IntAct/BioGRID) [PMID 29568061]; H3C12 (IntAct/BioGRID) [PMID 29568061]; H3C2 (IntAct/BioGRID) [PMID 29568061]; H3C3 (IntAct/BioGRID) [PMID 29568061]; H3C4 (IntAct/BioGRID) [PMID 29568061]; H3C6 (IntAct/BioGRID) [PMID 29568061].
ARID4B interacts with H3C7 (IntAct/BioGRID) [PMID 29568061]; H3C8 (IntAct/BioGRID) [PMID 29568061]; H4C1 (BioGRID) [PMID 30804502]; H4C11 (BioGRID) [PMID 30804502]; H4C12 (BioGRID) [PMID 30804502]; H4C13 (BioGRID) [PMID 30804502]; H4C14 (BioGRID) [PMID 30804502]; H4C15 (BioGRID) [PMID 30804502]; H4C16 (BioGRID) [PMID 30804502]; H4C2 (BioGRID) [PMID 30804502]; H4C3 (BioGRID) [PMID 30804502]; H4C4 (BioGRID) [PMID 30804502]; H4C5 (BioGRID) [PMID 30804502]; H4C6 (BioGRID) [PMID 30804502]; H4C8 (BioGRID) [PMID 30804502]; H4C9 (BioGRID) [PMID 30804502]; HAT1 (BioGRID) [PMID 24981860]; HBP1 (BioGRID) [PMID 29911972]; HDAC1 (IntAct/BioGRID) [PMID 12724404, 23752268, 26496610, 28514442, 33961781, 35271311 and 1 more]; HDAC2 (IntAct/BioGRID) [PMID 12724404, 23752268, 35271311, 35831314]; HMGXB4 (BioGRID) [PMID 24981860]; HNF1B (IntAct/BioGRID) [PMID 35140242]; HNF4A (IntAct/BioGRID) [PMID 35140242]; HNRNPA2B1 (BioGRID) [PMID 32296183]; ING1 (BioGRID) [PMID 33961781, 35831314].
ARID4B interacts with ING2 (IntAct/BioGRID) [PMID 16387653, 28514442, 33961781]; INSIG1 (BioGRID) [PMID 32322062]; INSIG2 (BioGRID) [PMID 32322062]; IPO11 (BioGRID) [PMID 35831314]; IRF8 (IntAct/BioGRID) [PMID 35140242]; KIF11 (IntAct/BioGRID) [PMID 26496610]; KIFBP (BioGRID) [PMID 35831314]; KLF10 (IntAct/BioGRID) [PMID 35140242]; KLF12 (IntAct/BioGRID) [PMID 35140242]; KLF15 (IntAct/BioGRID) [PMID 35140242]; KLF16 (IntAct/BioGRID) [PMID 35140242]; KLF3 (IntAct/BioGRID) [PMID 35140242]; KLF5 (IntAct/BioGRID) [PMID 35140242]; KLF8 (IntAct/BioGRID) [PMID 35140242]; KLF9 (IntAct/BioGRID) [PMID 35140242]; LACC1 (IntAct/BioGRID) [PMID 26186194, 28514442, 33961781]; LHX2 (IntAct/BioGRID) [PMID 35140242]; LIN37 (BioGRID) [PMID 24981860]; LIN9 (BioGRID) [PMID 24981860]; LTV1 (BioGRID) [PMID 35831314]; MAX (BioGRID) [PMID 33961781]; MBD2 (BioGRID) [PMID 24981860]; MBD3 (BioGRID) [PMID 24981860]; MLLT1 (BioGRID) [PMID 33961781]; MTA1 (BioGRID) [PMID 24981860].
ARID4B interacts with MTA2 (BioGRID) [PMID 24981860]; MTA3 (BioGRID) [PMID 24981860]; MTF2 (BioGRID) [PMID 24981860]; MXD1 (IntAct/BioGRID) [PMID 26186194, 28514442, 33961781]; MXD3 (IntAct/BioGRID) [PMID 28514442, 33961781]; MYBL2 (BioGRID) [PMID 24981860]; MYC (IntAct) [PMID 21150319]; MYOD1 (IntAct/BioGRID) [PMID 35140242]; NCL (BioGRID) [PMID 35831314]; NFIA (IntAct/BioGRID) [PMID 35140242]; NFIC (IntAct/BioGRID) [PMID 35140242]; NFIX (IntAct/BioGRID) [PMID 35140242]; NFYC (IntAct/BioGRID) [PMID 35140242]; NHLH1 (IntAct/BioGRID) [PMID 35140242]; NHSL2 (IntAct/BioGRID) [PMID 32296183]; NOP14 (BioGRID) [PMID 35831314]; NR3C1 (BioGRID) [PMID 31182584]; NT5C2 (BioGRID) [PMID 35831314]; NTAQ1 (IntAct/BioGRID) [PMID 32296183]; NTRK1 (BioGRID) [PMID 25921289]; NUP43 (BioGRID) [PMID 37689310]; PAFAH1B2 (IntAct) [PMID 26496610]; PARP1 (BioGRID) [PMID 34079125, 35271311]; PAX2 (IntAct/BioGRID) [PMID 35140242]; PAX6 (IntAct/BioGRID) [PMID 35140242].
ARID4B interacts with PAX7 (IntAct/BioGRID) [PMID 35140242]; PAX9 (IntAct/BioGRID) [PMID 35140242]; PFKP (BioGRID) [PMID 35831314]; PHF1 (BioGRID) [PMID 24981860, 29846670]; PHF12 (BioGRID) [PMID 24981860]; PHF23 (IntAct/BioGRID) [PMID 28514442, 33961781]; PIK3R3 (IntAct/BioGRID) [PMID 32296183]; PLEKHF2 (IntAct/BioGRID) [PMID 32296183]; POLR1G (BioGRID) [PMID 34079125]; PPP6R3 (BioGRID) [PMID 35831314]; PRR23B (IntAct/BioGRID) [PMID 32296183]; PSMD14 (BioGRID) [PMID 30745168]; PTGES3L-AARSD1 (IntAct/BioGRID) [PMID 32296183]; PWWP2A (BioGRID) [PMID 24981860]; RANBP2 (IntAct/BioGRID) [PMID 20936779]; RBBP4 (IntAct/BioGRID) [PMID 24981860, 33961781, 35271311, 35831314]; RBBP7 (IntAct/BioGRID) [PMID 26186194, 28514442, 33961781, 35831314, 37689310]; RPS26 (BioGRID) [PMID 26344197]; S100A2 (BioGRID) [PMID 33961781]; SAP130 (BioGRID) [PMID 12724404, 24981860, 26344197, 35831314]; SAP18 (BioGRID) [PMID 35831314]; SAP30 (IntAct/BioGRID) [PMID 24981860, 26344197, 26496610, 33961781, 35831314]; SHPRH (BioGRID) [PMID 24981860]; SIN3A (BioGRID) [PMID 12724404, 24981860, 26344197, 35831314]; SIN3B (BioGRID) [PMID 24981860, 33961781].
ARID4B interacts with SINHCAF (IntAct/BioGRID) [PMID 22865885, 28514442, 33961781]; SIRT1 (BioGRID) [PMID 18193082]; SLC25A17 (BioGRID) [PMID 35271311]; SMARCA1 (BioGRID) [PMID 24981860]; SMARCA4 (BioGRID) [PMID 35831314]; SMARCB1 (BioGRID) [PMID 35831314]; SMARCC1 (BioGRID) [PMID 35831314]; SMARCC2 (BioGRID) [PMID 35831314]; SNX5 (BioGRID) [PMID 35271311]; SOX10 (IntAct/BioGRID) [PMID 35140242]; SOX2 (IntAct/BioGRID) [PMID 35140242]; SOX5 (IntAct/BioGRID) [PMID 35140242]; SOX6 (IntAct/BioGRID) [PMID 35140242]; SOX9 (IntAct/BioGRID) [PMID 35140242]; SP1 (IntAct/BioGRID) [PMID 35140242]; SP7 (IntAct/BioGRID) [PMID 35140242]; SPANXB1 (IntAct/BioGRID) [PMID 32296183]; SRPK1 (BioGRID) [PMID 35831314]; SUDS3 (BioGRID) [PMID 12724404, 24981860, 35831314]; TAF1 (BIND) [PMID 12808131]; TBR1 (IntAct/BioGRID) [PMID 35140242]; TBXT (IntAct/BioGRID) [PMID 35140242]; TEAD1 (IntAct/BioGRID) [PMID 35140242]; TGIF2 (BioGRID) [PMID 33961781]; TGIF2LX (BioGRID) [PMID 33961781].
ARID4B interacts with TLX1 (IntAct/BioGRID) [PMID 35140242]; TLX3 (IntAct/BioGRID) [PMID 35140242]; TNIP2 (BioGRID) [PMID 27609421]; TOP1 (BioGRID) [PMID 35271311]; TRAF3IP1 (IntAct) [PMID 31413325]; TRIM25 (BioGRID) [PMID 29117863]; UBR4 (BioGRID) [PMID 35831314]; USP9X (BioGRID) [PMID 35831314]; VIRMA (BioGRID) [PMID 29507755]; WASHC4 (BioGRID) [PMID 35831314]; WASHC5 (BioGRID) [PMID 35831314]; YAF2 (IntAct/BioGRID) [PMID 28514442, 33961781]; YY1 (IntAct/BioGRID) [PMID 35140242]; ZNF219 (BioGRID) [PMID 24981860]; ZNF330 (BioGRID) [PMID 34079125]; ZNF512B (BioGRID) [PMID 24981860]; ZNF704 (IntAct/BioGRID) [PMID 28514442, 33961781].
ARID4B is in a complex with ACTL6A (CORUM) [PMID 11784859]; ARID1A (CORUM) [PMID 11784859]; ARID4A (IntAct) [PMID 11238380, 14559996, 14681455, 20142042, 24189169, 33800128]; BRMS1 (IntAct/CORUM) [PMID 11238380, 14559996, 14581478, 14681455, 20142042, 24189169 and 1 more]; BRMS1L (IntAct) [PMID 11238380, 14559996, 14681455, 20142042, 24189169, 33800128]; HDAC1 (IntAct/CORUM) [PMID 9702189, 9885572, 11238380, 11283269, 11784859, 12724404 and 6 more]; HDAC2 (IntAct/CORUM) [PMID 9702189, 9885572, 11238380, 11283269, 11784859, 12724404 and 6 more]; ING1 (IntAct/CORUM) [PMID 11238380, 11784859, 14559996, 14681455, 20142042, 24189169 and 1 more]; ING2 (IntAct) [PMID 11238380, 14559996, 14681455, 20142042, 24189169, 33800128]; OGT (IntAct) [PMID 11238380, 14559996, 14681455, 20142042, 24189169, 33800128]; RBBP4 (IntAct/CORUM) [PMID 9702189, 9885572, 11238380, 11283269, 11784859, 12724404 and 6 more]; RBBP7 (IntAct/CORUM) [PMID 9702189, 9885572, 11238380, 11283269, 11784859, 12724404 and 6 more]; SAP130 (IntAct/CORUM) [PMID 9885572, 11238380, 12724404, 14559996, 14681455, 16449650 and 3 more]; SAP18 (CORUM) [PMID 11784859, 16449650]; SAP25 (CORUM) [PMID 16449650]; SAP30 (IntAct/CORUM) [PMID 9702189, 9885572, 11238380, 11283269, 11784859, 12724404 and 6 more]; SAP30L (IntAct) [PMID 11238380, 14559996, 14681455, 20142042, 24189169, 33800128]; SIN3A (IntAct/CORUM) [PMID 9702189, 9885572, 11238380, 11283269, 11784859, 12724404 and 6 more]; SIN3B (IntAct) [PMID 11238380, 14559996, 14681455, 20142042, 24189169, 33800128]; SINHCAF (IntAct) [PMID 11238380, 14559996, 14681455, 20142042, 24189169, 33800128]; SMARCA4 (CORUM) [PMID 11784859]; SMARCB1 (CORUM) [PMID 11784859]; SMARCC1 (CORUM) [PMID 11784859]; SMARCC2 (CORUM) [PMID 11784859]; SMARCD1 (CORUM) [PMID 11784859].
ARID4B is in a complex with SUDS3 (IntAct/CORUM) [PMID 11238380, 12724404, 14559996, 14681455, 16449650, 20142042 and 2 more]; TET1 (IntAct) [PMID 11238380, 14559996, 14681455, 20142042, 24189169, 33800128].